Organism: Saccharomyces cerevisiae S288C
Source: Saccharomyces Genome Database phenotype annotations

Genes whose perturbation gives this phenotype (1):
- SWE1 (tyrosine protein kinase SWE1): null, classical genetics, formation of elongated buds in cells that occurs in response to stress, such as after treatment with PMID:34010635

Phenotype: bud morphology: normal (hydroxyurea)
Parent terms: is a bud morphology: normal
